Organism: Homo sapiens
Source: Harmonizome dataset COSMIC Cell Line Gene Mutation Profiles
Set type: cell line
Association: gene-cell line associations by mutation of gene in cell line
Measurement: gene mutation by data aggregation

Genes (804):
A1CF, AADAT, ABAT, ABCA1, ABCA10, ABCA3, ABCB4, ABCC11, ABCC6, ABCD2, ABCD4, ABHD3, ACAN, ACAT1, ACO2, ACTL7A, ACTR6, ADA, ADAM2, ADAMTS20, ADAMTS5, ADAMTSL1, ADGRB1, ADGRD1, ADGRG7,
ADGRL2, ADNP, AFF2, AFG2B, AGBL3, AGFG1, AGK, AGO1, AGPAT3, AGPAT4, AHNAK2, AHRR, AICDA, AIPL1, AKNAD1, AKR1C2, ALDH2, ALKBH3, AMDHD2, AMOTL2, AMPD3, ANGPT1, ANK1, ANK2, ANKAR,
ANKK1, ANKRD28, ANKRD36C, ANO7, ANP32CP, ANXA10, APOH, AR, ARAP2, ARFGEF3, ARHGAP30, ARHGAP40, ARHGAP44, ARHGAP9, ARHGEF37, ARHGEF4, ARHGEF7, ARMC2, ARRDC5, ASIC4, ASTE1, ASTN1, ATAD5, ATG2B, ATM,
ATP10A, ATP1B3, ATP6V1B1, ATP8A2, ATR, ATXN3, B3GALT5, B4GALT3, BACH2, BAZ2A, BBS9, BCAT1, BCL2L12, BHLHE22, BLM, BMP2, BRD10, BRI3BP, BRS3, BTNL9, C2CD3, C2CD5, C4A, C4B, C5AR2,
CA8, CACNA1C, CACNA1H, CACNA2D3, CACNB2, CADPS2, CALCOCO2, CAPN2, CAPN5, CARD11, CASZ1, CBX8, CCDC144A, CCDC144CP, CCDC157, CCDC191, CCDC78, CCNJL, CCNL2, CD1A, CD244, CD300LG, CD36, CD68, CDC42BPA,
CDC42BPB, CDCA2, CDCP2, CDH1, CDH8, CDK11B, CDR1, CELA3A, CENPE, CES1, CFAP251, CFAP46, CHD3, CHFR, CHST12, CIMIP2B, CLDN19, CLNK, CLTC, CNOT10, CNOT12, CNTN5, CNTNAP3, CNTNAP4, CNTRL,
COL11A2, COL16A1, COL1A1, COL21A1, COL27A1, COL28A1, CORO7, CPA1, CPB1, CRAT, CRELD2, CRISPLD2, CRTC3, CRYBG1, CRYGA, CSAD, CSMD1, CSMD3, CSPP1, CSTA, CTBP2, CTNNA1, CTNNA3, CTNNB1, CTSD,
CUL9, CYLC2, CYP1A1, CYP2B6, DAAM2, DAGLA, DAGLB, DCAF15, DCHS1, DCHS2, DDR2, DDX54, DDX55, DECR2, DENND4B, DENND5B, DGKG, DHRS7B, DHX29, DHX58, DISP1, DISP3, DIXDC1, DMBT1, DMGDH,
DMXL2, DNAH1, DNAH11, DNAH6, DNAH7, DNAH8, DNAJB13, DNALI1, DOC2B, DONSON, DOP1A, DOT1L, DPCD, DSG2, DSP, DTX3L, DUS1L, DYNC2H1, DYRK2, E2F4, EDIL3, EEF1D, EEF1DP1, EFTUD2, EGFR,
EHBP1L1, EIF2AK1, EIPR1, ELF2, ENO3, ENTPD3, ENTREP2, EP400, EP400P1, EPB41L4A, EPHA2, EPHA6, EPN1, EPPK1, EPSTI1, ESAM, ESRP2, FAM107A, FAM110B, FAM47E, FANCD2, FANCF, FAT3, FBN1, FBXO30,
FCGR3A, FCRLA, FER1L6, FHOD1, FLG2, FLT1, FMN2, FMO1, FN1, FOLR3, FOXA2, FOXC1, FOXI1, FOXI2, FOXL1, FOXO1, FRA10AC1, FSTL5, GAB4, GABBR1, GAL3ST1, GARRE1, GATA3, GATA6, GFER,
GIGYF2, GIMAP7, GJB3, GLI3, GLIS1, GLP2R, GNPAT, GNPDA1, GNPTAB, GOLGA2, GOLGA4, GOLGA8H, GP5, GPATCH2, GPCPD1, GPR135, GPR151, GPR179, GPR32, GPR55, GRID2, GRM3, GRM5, GRM7, GSDMD,
GSN, GTF3C3, H1-5, H3C1, HDLBP, HDX, HEATR5A, HIBCH, HIF3A, HJV, HK3, HLA-C, HMGN2, HOXB13, HPSE2, HTR1D, HYDIN, ICAM1, IDH1, IFNA14, IFNAR1, IGDCC4, IGSF1, INCENP, ING1,
INSC, INTS1, IRAG1, IRAK2, IRAK3, IRF2, IRF5, IRGC, ISCU, ISM2, ITGA2, ITPA, ITPKB, JMJD1C, KALRN, KANK2, KATNAL1, KCNC1, KCNE3, KCNJ3, KCNJ5, KCTD5, KCTD8, KDM4D, KDM6B,
KIAA1143, KIAA1217, KIAA1671, KIF18A, KIF24, KIFAP3, KIR3DL1, KLHL3, KMT2A, KMT2D, KNL1, KRT19, KRT38, KRT74, KRT75, KRT79, KRT8, KRTAP1-3, KRTAP10-2, KRTAP5-2, LAMA1, LAMA4, LAMB4, LAMC1, LAMC3,
LCA5, LCP2, LGALS9C, LIG4, LILRA2, LIM2, LIN9, LIPH, LMOD1, LMTK2, LNX1, LPCAT2, LRCH3, LRIG1, LRP1B, LRRC4B, LRRC53, LRRC63, LRRFIP2, LRRK1, LRRK2, LRRTM1, LRTM2, LTB, LTK,
MAGEB4, MAGED1, MAMDC4, MAN2A2, MAP2, MAP3K21, MAP4, MARF1, MAS1, MATN4, MCM5, MDGA2, MEI1, MESP2, METTL21C, MFSD2B, MFSD6L, MGA, MIIP, MIR3654, MLH1, MLLT6, MMP27, MMS19, MOCOS,
MOGAT1, MON2, MRGPRX3, MRPL11, MRPS22, MRTFA, MSH3, MTMR8, MTUS1, MTUS2, MUC17, MUC2, MUC3A, MUC3B, MUC4, MXD4, MYBPC2, MYH10, MYH15, MYH9, MYO18B, MYPOP, NAALADL1, NANOGP1, NAP1L6P,
NARS2, NBAS, NCOA7, NDRG2, NEDD4, NELFB, NFIX, NIBAN2, NLGN1, NLRP10, NLRP7, NOL11, NOS1, NOTCH1, NOTCH2NLA, NOVA2, NPR2, NTNG2, NUP37, NYAP2, OBP2A, OBSCN, OBSL1, OC90, ODF2,
OGG1, OR10G9, OR1G1, OR2G2, OR2L8, OR2T33, OR4A5, OR51I2, OR51L1, OR5I1, OR5K4, OR5M3, OR6B1, OR6C75, OR6K3, OR6X1, OSBP2, OSBPL10, OSBPL3, OTOA, OTOP3, OTUD4, PADI4, PALD1, PAMR1,
PAPPA2, PARD3, PC, PCDH9, PCDHA4, PCDHB1, PCDHB14, PCDHB16, PCDHG@, PCDHGA2, PCLO, PCNX3, PCYOX1L, PDE2A, PDE4DIP, PDHA1, PDSS1, PDSS2, PEAR1, PELI3, PELP1, PES1, PEX5L, PHF20L1, PHYHIPL,
PIK3C2G, PIK3CA, PIK3CG, PIK3R5, PKHD1, PKLR, PLA2G4D, PLA2G4E, PLA2G6, PLCXD3, PLEKHN1, PLXNA4, POU5F1, POU5F2, PPP1R10, PPP1R12C, PPP1R13L, PPP1R16B, PPP1R26, PPP1R42, PPP1R9A, PPP2R2B, PPP6C, PPP6R3, PRAM1,
PRAMEF1, PRC1, PRDM15, PRICKLE1, PRLHR, PROKR1, PROS1, PRPF6, PRSS38, PRUNE2, PRX, PSG3, PSG6, PTF1A, PTK2, PTPRD, PTPRJ, PTPRM, PTPRZ1, PVRIG, R3HDML, RAB11FIP5, RABGAP1L, RABL2B, RAG1,
RBMS3, RC3H2, RCL1, REV3L, RFC3, RFLNA, RFX1, RHBG, RHPN1, RILP, RMND5B, RNF138, RNF183, RNF213, ROBO3, RP1L1, RPAP1, RPGRIP1L, RPL7, RPLP0, RPS11, RPS6KA1, RPS6KA4, RRP12, RRP8,
RTKN2, RTL9, RUNX1, RYR1, RYR2, SALL2, SCCPDH, SCML1, SCN11A, SCNN1G, SEL1L, SEMA5B, SEMA6D, SEMA7A, SETBP1, SFSWAP, SGIP1, SH2D3C, SHANK1, SHC3, SHROOM3, SIGLEC10, SIGLEC12, SIRPG, SKA2P1,
SLC12A1, SLC12A9, SLC15A2, SLC22A8, SLC23A3, SLC25A41, SLC30A6, SLC38A12, SLC39A14, SLC4A4, SLC5A6, SLC6A18, SLC8A3, SLIT2, SLITRK3, SMUG1, SNAPC4, SNTB2, SORBS1, SORCS3, SP4, SPART, SPECC1, SPG21, SPNS1,
SPSB3, SPTBN5, SRCAP, SSBP4, SSTR2, STAB2, STARD3, STAT5A, STK31, STRIP1, SVEP1, SYCE1, SYCP1, SYDE2, SYNE2, SYNJ1, SYNM, SYNPO2, SYT8, TAB2, TALDO1, TAOK2, TAS1R3, TBC1D16, TBC1D8B,
TBC1D9, TBCD, TBX22, TCEAL4, TCHH, TCN2, TCP11, TDRD6, TDRD7, TEX15, TEX35, TFEB, TGS1, THBS1, THSD1, THUMPD3, TIAM2, TLL2, TMC5, TMC6, TMCC3, TMEM132A, TMEM132E, TMEM168, TMEM169,
TMEM43, TMIGD2, TMOD2, TMPRSS5, TNFRSF10D, TNFSF13B, TNK2, TNXB, TOX3, TPTE, TREML1, TRIM25, TRIM48, TRIM51, TRIM74, TRIP4, TRMT5, TRNT1, TRO, TRPC6, TSC22D4, TSHB, TTC24, TTC28, TTC7B,
TTI1, TTLL11, TTLL7, TTLL8, TTN, TUBA3E, TUBB, TUBB8, TUFM, TXLNA, UBOX5, UBR2, UMODL1, UNC79, URB1, USP13, USP34, USP36, UTP4, UTRN, UTS2B, VEGFC, VEPH1, VEZT, VIPR2,
VN1R2, VNN1, VPS53, VWF, WDR11, WDR36, WDR81, WDR86, WDR97, WNT6, XAF1, XKR3, XPO5, ZBED4, ZBTB11, ZBTB24, ZC3H18, ZC3H4, ZKSCAN2, ZMIZ2, ZNF133, ZNF197, ZNF208, ZNF3, ZNF32,
ZNF324, ZNF345, ZNF362, ZNF366, ZNF382, ZNF396, ZNF417, ZNF420, ZNF423, ZNF461, ZNF474, ZNF479, ZNF548, ZNF557, ZNF568, ZNF584, ZNF585A, ZNF654, ZNF687, ZNF804B, ZNF808, ZNF816, ZNF831, ZNF844, ZNF846,
ZNF891, ZNG1A, ZP1, ZSCAN20

Gene list: KATOIII
